Organism: Rattus norvegicus
Source: Rat Genome Database disease ontology annotations
Evidence codes: ISO sequence orthology

Genes annotated directly (1):
- Lhx4 (LIM homeobox 4): ISO from CTD; ISO from OMIM; ISO from ClinVar PMID:18445675

Disease: combined pituitary hormone deficiency 4
A combined pituitary hormone deficiency that has material basis in heterozygous mutation in the LHX4 gene on chromosome 1q25.
Identifier: DOID:0061017
Synonyms: combined pituitary hormone deficiency with or without cerebellar defects; CPHD4; LHX4-RELATED CONDITION; short stature, pituitary and cerebellar defects, and small sella turcica; short stature-pituitary and cerebellar defects-small sella turcica syndrome
Parent terms: is a autosomal dominant disease; is a Multiple Abnormalities; is a combined pituitary hormone deficiency
